SEC63 (Homo sapiens): relations recorded in MSigDB transcription factor motif sets

SEC63 has its expression controlled by CDC5L; E4F1; EGR1; EGR2; EGR3; LEF1; MAZ; REL; RELA; SP1; VDR.